Organism: Macaca mulatta
Source: singleCellBase
Tissue: Vaginal

Markers, PMID 32393800 (3):
Bdca1 Cd20 Hladra

Cell type: B cells, Vaginal
Papers: T_ell-inducing vaccine durably prevents mucosal SHIV infection even with lower neutralizing antibody titers
